Organism: Bos taurus
Source: Gene Ontology annotations
Aspect: biological process
Evidence codes: IBA biological aspect of ancestor; IEA electronic annotation

Genes annotated directly (1):
- SRP19 (signal recognition particle 19): involved in, IBA

Genes annotated directly: involved in, IEA (33):
Bos taurus (cattle) Metazoan signal recognition particle RNA (ENSBTAG00000045781.2), Bos taurus (cattle) Metazoan signal recognition particle RNA (ENSBTAG00000045781.3), Bos taurus (cattle) Metazoan signal recognition particle RNA (ENSBTAG00000045977.2), Bos taurus (cattle) Metazoan signal recognition particle RNA (ENSBTAG00000045977.3), Bos taurus (cattle) Metazoan signal recognition particle RNA (ENSBTAG00000046487.2), Bos taurus (cattle) Metazoan signal recognition particle RNA (ENSBTAG00000046487.3), Bos taurus (cattle) Metazoan signal recognition particle RNA (ENSBTAG00000046622.2), Bos taurus (cattle) Metazoan signal recognition particle RNA (ENSBTAG00000046896.2), Bos taurus (cattle) Metazoan signal recognition particle RNA (ENSBTAG00000046896.3), Bos taurus (cattle) Metazoan signal recognition particle RNA (ENSBTAG00000047006.2), Bos taurus (cattle) Metazoan signal recognition particle RNA (ENSBTAG00000047140.2), Bos taurus (cattle) Metazoan signal recognition particle RNA (ENSBTAG00000047242.2), Bos taurus (cattle) Metazoan signal recognition particle RNA (ENSBTAG00000047359.2), Bos taurus (cattle) Metazoan signal recognition particle RNA (ENSBTAG00000047359.3), Bos taurus (cattle) Metazoan signal recognition particle RNA (ENSBTAG00000047789.2), Bos taurus (cattle) Metazoan signal recognition particle RNA (ENSBTAG00000047947.2, ENSBTAG00000061067.1), Bos taurus (cattle) Metazoan signal recognition particle RNA (ENSBTAG00000048103.2), Bos taurus (cattle) Metazoan signal recognition particle RNA (ENSBTAG00000048103.3), Bos taurus (cattle) Metazoan signal recognition particle RNA (ENSBTAG00000048139.2), Bos taurus (cattle) Metazoan signal recognition particle RNA (ENSBTAG00000048139.3), Bos taurus (cattle) Metazoan signal recognition particle RNA (ENSBTAG00000048346.1), Bos taurus (cattle) Metazoan signal recognition particle RNA (ENSBTAG00000048346.2), Bos taurus (cattle) Metazoan signal recognition particle RNA (ENSBTAG00000049551.1), Bos taurus (cattle) Metazoan signal recognition particle RNA (ENSBTAG00000049551.2), Bos taurus (cattle) Metazoan signal recognition particle RNA (ENSBTAG00000049700.1),
Bos taurus (cattle) Metazoan signal recognition particle RNA (ENSBTAG00000049700.2), Bos taurus (cattle) Metazoan signal recognition particle RNA (ENSBTAG00000057517.1), Bos taurus (cattle) Metazoan signal recognition particle RNA (ENSBTAG00000060715.1), Bos taurus (cattle) Metazoan signal recognition particle RNA (ENSBTAG00000060927.1), Bos taurus (cattle) Metazoan signal recognition particle RNA (ENSBTAG00000065851.1), Bos taurus (cattle) Metazoan signal recognition particle RNA (ENSBTAG00000066315.1), Bos taurus (cattle) Metazoan signal recognition particle RNA (ENSBTAG00000066728.1), RN7SL1

Complexes and other annotated entities (19):
- long non-coding RNA NONBTAT000313.2: involved in, IEA
- long non-coding RNA NONBTAT000767.2: involved in, IEA
- long non-coding RNA NONBTAT001258.2: involved in, IEA
- long non-coding RNA NONBTAT002754.2: involved in, IEA
- long non-coding RNA NONBTAT007060.2: involved in, IEA
- long non-coding RNA NONBTAT015671.2: involved in, IEA
- long non-coding RNA NONBTAT016649.2: involved in, IEA
- long non-coding RNA NONBTAT018687.2: involved in, IEA
- long non-coding RNA NONBTAT018962.2: involved in, IEA
- long non-coding RNA NONBTAT022027.2: involved in, IEA
- long non-coding RNA NONBTAT023997.2: involved in, IEA
- long non-coding RNA NONBTAT024900.2: involved in, IEA
- long non-coding RNA NONBTAT025041.2: involved in, IEA
- long non-coding RNA NONBTAT026261.2: involved in, IEA
- long non-coding RNA NONBTAT026416.2: involved in, IEA
- Metazoan signal recognition particle RNA (ENSBTAG00000046888.2): involved in, IEA
- Metazoan signal recognition particle RNA (ENSBTAG00000048534.1): involved in, IEA
- Metazoan signal recognition particle RNA (ENSBTAG00000053184.1): involved in, IEA
- Metazoan signal recognition particle RNA (ENSBTAG00000055172.1): involved in, IEA

GO term: SRP-dependent cotranslational protein targeting to membrane, signal sequence recognition
The process in which SRP binds to the signal peptide in a nascent protein, causing protein elongation to pause, during cotranslational membrane targeting.
Identifier: GO:0006617
Synonyms: signal sequence recognition during SRP-dependent cotranslational protein targeting to membrane; SRP-dependent cotranslational membrane targeting, signal sequence recognition; SRP-dependent cotranslational protein-membrane targeting, signal sequence recognition
Parent terms: is a protein-containing complex assembly; part of SRP-dependent cotranslational protein targeting to membrane
